Organism: Schizosaccharomyces pombe
Source: Gene Ontology annotations
Aspect: biological process
Evidence codes: IBA biological aspect of ancestor; ISO sequence orthology; NAS non-traceable author statement

Genes annotated directly (3):
- brf1 (transcription factor TFIIIB subunit Brf1): involved in, NAS PMID:12682361; ISO
- tbp1 (TATA-binding protein): involved in, NAS PMID:12682361
- bdp1 (transcription factor TFIIIB complex subunit Bdp1): involved in, NAS PMID:12682361; IBA

Complexes and other annotated entities (1):
- General transcription factor TFIIIB complex: involved in, NAS PMID:12682361

GO term: RNA polymerase III preinitiation complex assembly
The formation of a large multiprotein-DNA complex that self-assembles on a tRNA gene through the sequential recruitment of the general initiation factors that compose the preinitiation complex (PIC), (which includes BDP1, BRF1, TBP, TFIIIC in human). The PIC engages RNA polymerase III on its DNA template strand and sparks polymerization of the first few RNA nucleotides.
Identifier: GO:0070898
Synonyms: RNA polymerase III transcription PIC biosynthesis; RNA polymerase III transcription PIC formation; RNA polymerase III transcriptional preinitiation complex assembly; RNA polymerase III transcriptional preinitiation complex formation
Parent terms: is a transcription preinitiation complex assembly; part of transcription initiation at RNA polymerase III promoter
